Organism: Homo sapiens
Source: Harmonizome dataset DISEASES Text-mining Gene-Disease Association Evidence Scores
Set type: disease
Association: gene-disease associations from automated text-mining of biomedical literature
Measurement: association by text-mining

Genes (1853):
RHO, MYOC, CFH, ABCA4, RPGR, VEGFA, BEST1, HTRA1, OPTN, CYP1B1, RPE65, CRB1, CRX, PRPF31, RS1, LOXL1, PDE6B, USH2A, NR2E3, GUCY2D, MYO7A, PLIN2, ELOVL4, TULP1, PRPH2,
ROM1, CFB, NRL, FOXC1, CHM, WDR36, PRCD, NPTX2, HEYL, RCVRN, OPN4, RPGRIP1, RLBP1, ATXN7, IMPDH1, CNTF, PRPF3, PITX2, PRPF8, EYS, CEP290, MERTK, USH1C, GRK1, PEX19,
CERKL, CA2, TIMP3, C2, PCDH15, MFRP, CDH23, RDH12, TGFB2, GUCA1A, LTBP2, EFEMP1, AIPL1, PLEKHA1, RDH8, CX3CR1, RP2, POU4F1, RP9, ARL3, HMCN1, PAX6, FN1, PDE6A, CNGB1,
RP1L1, CFHR3, PITPNM1, ATOH7, LTBP3, PTGFR, GUCA1B, NPHP1, PLAT, CFHR1, BBS4, CA5A, BDNF, CDHR1, CA4, GUCA2A, PCARE, USH1G, RIMS1, CASP3, C3, FAM161A, RAB8A, RBP3, SLC6A1,
NPHP4, FGF2, CRB2, PDE6G, SAG, PALS1, MMP2, NPR1, BEST2, PITPNM2, GFAP, NARF, BBS1, RDH5, SNRNP200, GUCY2C, CCN2, EDN1, APOE, POU4F2, LMX1B, PGF, CA14, SRBD1, CP,
C1QTNF5, IMPG1, GPNMB, WHRN, LCA5, NXNL1, PLEKHA7, ADGRV1, CA13, CLRN1, FBN1, SOD2, UNC119, KCNV2, RD3, CA6, CA12, THY1, FLT1, TMCO1, PCMTD1, CCL2, VSX1, OLFM2, NDP,
DHDDS, TSPO, BBS2, MMP9, ALMS1, TGFB1, TIMP2, TIMP1, AIF1, GDNF, CNNM4, TOPORS, LIPC, IMPG2, CALB1, CFHR4, ANGPTL7, GNAT2, CYP4V2, CA7, SEBOX, RING1, NTF4, TUB, TTC8,
PRPF4, RRH, ARL2, STK38L, MKKS, TULP3, GNAT1, VSX2, SIX1, CA5B, GLUL, ADCYAP1, CFI, TJP1, PDE6D, NES, RAP2A, CNGB3, COL18A1, CHML, CERK, SLC4A4, OLFM3, FBLN5, CA3,
CDKN2B, NGF, AIFM1, CNGA3, OPTC, ST18, F13B, DNTT, KLHL7, MMP1, IQCB1, HEPH, TBCC, ADAMTS10, FLVCR1, FSCN2, BBS7, CRYAB, PANK2, SKP1, CAST, ELOVL5, ARL6, ABCA1, SRPX,
SMARCA2, LAMA3, LRAT, CAV2, CAT, CLN3, NXNL2, DHX30, TMTC1, SDCCAG8, CA1, VEGFB, ZNF469, COCH, SKIC2, CA8, SLC1A3, AKT1, TYRP1, ASB10, HEY2, TMTC2, SIX6, EDN2, SEMA4A,
PHYH, RGR, MAK, TTPA, CCR2, CRB3, DNAH8, GLB1, PRPF6, AGBL4, SERPING1, BBS12, CYCS, POLR2B, NPHP3, NFIC, GUCY2F, BBS10, FGF1, NFIX, PDE6C, RPGRIP1L, CD46, CFAP418, BEST4,
FOS, RFTN1, NOA1, POC1B, CFHR5, PITPNC1, CFHR2, JUN, HMOX1, MMP3, NR3C1, KDR, PDC, KERA, TNF, OLFM1, NMNAT1, CRYAA, CACNA1F, ABHD12, ARR3, OPA1, CRP, SLC50A1, ELN,
KCNJ10, PPEF1, CAV1, OTX2, NDUFA3, SYBU, TLR3, GSK3B, AHI1, DNAJB12, TF, COL11A1, AXL, CARD17P, MPDZ, PRB3, GJA1, PVALB, GCNT2, MTHFR, COL8A1, TFPT, GSTT4, BBS5, GSTT1,
INVS, MCOLN1, NYX, WDR19, XPOT, CA9, COL8A2, PTGDR, CNR1, MGST1, BCHE, BAX, SLC17A7, CCDC28B, DYNLT3, CAPN5, ARF4, RAB27A, TXN, GPX1, VLDLR, GSTA3, ADAMTS18, GSTM1, CTSA,
GSTA4, CNTLN, NELFE, SERPINF1, IFT88, CLDN19, OPN1MW, TBC1D17, CD68, CTSD, GSTA2, FOXP2, HSPA4, OPN1SW, TULP2, KIF3A, GSTA1, TXN2, GABRR1, OFD1, THBS1, EIF2AK3, GPX4, TYR, EFTUD2,
ANXA5, AQP4, CLU, ARRB1, FMOD, FBXO7, FOXE3, ADAM9, ALB, KIFC3, CD59, BMP4, KCNMA1, MYO3A, FAM161B, PROM1, CD44, PPEF2, FZD4, LOX, HIF1A, PON1, LINGO1, RAB3A, FBLN2,
IL17RC, OCLN, GPX5, RAB1A, ELANE, ICAM1, CDC7, C5AR1, PCOLCE2, TRAPPC6B, CDR2L, MARS1, NRP1, STAT3, SRSF5, COL5A1, CNOT3, MMP14, LTBP1, HRAS, SDR9C7, PLG, LZTFL1, TTR, MBTPS1,
NGFR, FTL, IGF1, OCRL, USE1, HSPA1A, DPT, SNCG, GAS7, NOTCH1, ATF4, MTOR, FBXW2, CNGA1, BSN, AQP1, GAPDH, LARS1, MFAP2, OTC, SFRP1, SPATA7, TNC, SMAD5-AS1, PTGS2,
PADI2, SYP, VCAN, BCL2L1, MNX1, CX3CL1, GLDN, KRT18, FASLG, CYBB, ANK1, FEN1, NOS3, CLUL1, CD55, FTH1, TNMD, TDRD7, FHL3, SHH, APPL1, GNGT2, GLB1L3, OGFRL1, RP1,
RIPK1, CALCR, BMP8B, MYO6, COL4A1, ITGAM, INS, ATP6V0A2, PITPNM3, SLC4A10, MAP2, SBF2, SLC1A7, HSPA5, ZNF513, C3AR1, GLB1L, TSHZ2, FRZB, PSIP1, ZP4, MSRB2, PRKCG, TLR4, B3GLCT,
ROCK1, BIRC6, BTAF1, TFRC, OPN1MW2, ATF6, CLN6, TDRP, MITF, RBFOX3, INO80B, TPT1, BMP7, DOCK3, APOB, PATJ, GABRR2, PDIA5, RASSF3, GPR75, CALB2, COL2A1, PLXDC2, COL1A1, TMEM182,
MVB12B, ENO2, OPN1LW, DHX38, TBK1, ODR4, KLHL23, NFE2L2, NEFH, DDIT3, DECR1, LYST, HSPA1B, NTF3, PROM2, PDZD7, GNA15, IL1B, HSD11B1, NLRP3, DIAPH2, TP53, EDA, EFEMP2, SIRT1,
CST3, C12orf56, SAMD5, RAB42, CC2D2A, F8, DCT, ACE, CASP9, PLCB4, KEAP1, MAP1A, ATG5, FOXC2, CSN1S1, RAB28, PER2, REV3L, TBC1D21, CCDC167, ZNF343, SLC48A1, MAP4, IL6, NF1,
TBCCD1, SPARC, NINL, UNC119B, PTGDS, GNA11, GPT, EHF, EDNRA, POU3F4, CCR3, SRC, VWF, XBP1, CTSS, B3GAT1, CEP97, DYNLL2, NBPF12, LOXL2, LHX2, PRELP, VAV3, SCGB1A1, GSTP1,
RHOD, PRR4, VEGFC, PRSS21, P2RX7, TTC21B, CASP8, CLCN2, GLB1L2, SCP2D1, LIN7C, SLC19A2, WDPCP, ATF3, ANG, DCX, EI24, OGN, ENO1, CCDC66, CRYBB1, CASP2, CHI3L1, DGKQ, LUM,
SERPINE1, TTC33, GJD4, PROX1, NCK2, FEM1C, AFAP1, NRTN, RNPC3, PPCDC, ERG, CD34, VCL, GH2, GNB2, TH, DTWD2, PSD4, FIZ1, ARL2BP, PRRC2A, ACTG1, PKD2, MAP3K5, TGFBR3,
CNTNAP2, LRP5, ROCK1P1, CSTB, HMOX2, FTMT, SCARB1, ACTB, IFT57, DNAH5, LIN7A, NCAN, OVOL2, MYLK, CBS, PSMB5, UFSP2, CPNE1, ZNF81, ADAMTSL4, MGP, AMD1, SMAD2, MKS1, CENPS,
FADS1, CALM2, CXCL12, TBC1D30, PCNA, GRIA2, PNISR, ERP29, SMAP1, OAT, PMM2, TYRO3, POU6F2, GCNT4, FNDC3B, PYDC1, IL1A, EDNRB, PPT1, PAM, SRSF3, PGK1, RGS16, TCTN2, HS3ST4,
SLC49A3, CNNM1, EEF1A1, VAMP5, PRL, TMEM67, TRPM3, SDCBP, GPR158, TSPAN12, TMEM9, CYP11B1, DMXL1, ATG4B, PDYN, PALM2AKAP2, CNIH2, TSEN54, HMX3, DCN, TDRD9, SST, GSTM3, VAV2, CANX,
PER1, ARHGEF15, ACER2, DDIT4, SRSF2, SLC35G2, BCL2L11, MT4, COL1A2, XIAP, ABCC5, CASP7, COG6, PRIMPOL, PLA2G12A, CALM3, DGKA, RESP18, CPNE6, CRYBB2, NOVA2, GCLC, IFT80, FUS, DKK3,
CALM1, AGTR1, CEP250, CEP68, DNAI1, MTMR2, VSTM1, MRAP, ATP6AP2, ZFYVE1, ADGRL3, MAPT, CYP2D7, CARD10, STARD3, SLC16A8, OR1E1, ERN1, MAP1B, GRIA3, HBA2, FYCO1, MEMO1, CETP, PARP1,
TES, ABCC6, GCNT1, KIZ, RPIA, HBA1, SRSF9, ALPG, GSG1L, BCO2, ALPP, ACKR1, ALPL, GLS, CREB1, CYP2D6, ATP1B3, BGN, WDFY2, LPCAT1, FRMD6, RAB40AL, GLIS3, CDS2, SLC25A36,
MYO3B, CFP, PART1, DICER1, PRX, F10, CLIC1, COA8, CLN8, PARL, AGTRAP, ATXN3, AFMID, DCDC1, HSP90AA1, KNG1, SH3PXD2B, NGB, IMPDH2, ADRB2, PPP3R2, ADAMTS9, LIMK2, FGF5, RASSF5,
NPPA, RAC3, MSRA, KRABD4, EHD1, HSPD1, GK, TNPO1, SELE, ARL13B, SNU13, CSPG5, EIF2S1, RAC1, LAMP1, PYCR1, GUK1, ADCY2, ACHE, SLC1A1, MTTP, GNPTG, MARCHF5, OCM2, RET,
SLC39A2, MPP3, CRYGS, LCK, PPARG, RAX2, IKBKG, CALCRL, PTCH1, RAB27B, UCHL3, RNF24, VIM, JAKMIP1, EEF1A1P6, CTRL, STAT1, RND1, NPY, TBC1D25, MAP1LC3B, COL4A2, TGFB3, LGR4, ARPP21,
RTN4, SLC23A2, AANAT, SLC4A7, PBK, PAWR, CNDP1, SOX30, SYT7, OCM, AGTR2, DGKI, SRCIN1, PILRA, FGFR1, CDK13, ORMDL2, DHDH, GAS1, ASAP1, SPINK2, NAA38, GLOD4, NEFL, PTER,
NKIRAS2, RBP7, STMN4, UBE2W, ADM, SPNS2, RDH13, RERE, GATAD1, RABGAP1, KHDRBS2, AOC3, CACNG3, LRRC18, ACTR2, ANXA2, SLC7A14, TGM2, DNAH11, CD200R1, C1QA, MYO5A, ATG7, DCLK1, ADRB1,
LYVE1, BBS9, TDP1, GH1, IFITM2, PANK1, COQ4, CCNDBP1, FOXF2, C5, BEST3, C19orf12, MEIS2, XK, PRAMEF12, RALA, GLS2, B9D2, GPX3, TAS2R38, NOP58, OSBP, MAPK8, PLPPR4, DES,
RBP4, TFPI2, POU4F3, CNTNAP4, FBN2, SEMA6A, ATIC, MYO15A, CTXN2, APAF1, SPATA4, GDI1, VTI1B, TENT2, PCM1, HSD17B1, SLC9A7, SIGMAR1, SNX16, MED12L, TMEM98, NDST3, TBKBP1, COQ8B, LIG3,
ARRB2, RAMP2, HINT1, CACNA2D4, SCAPER, AHR, CHRNA4, LMOD1, CBX6, PRDX6, SLC23A1, BRWD1, CYP1A2, ADORA3, DUSP11, TRIM37, LARGE2, DYNC1I2, HK1, GRIA1, TPI1, ZKSCAN7, SCP2, PPP5C, IFT20,
TENT5A, SOX2, SAA2, SLC1A2, PRAMEF6, CNTFR, PCYT1A, ZFYVE26, CASK, RHBDD2, MARK1, PPIG, PSD2, AKR1C1, EPB41, PPP2CA, CD80, CNOT2, SLCO2A1, TDRD6, HYAL3, ANGPT2, NPVF, IL20RB, SEC63,
RTN2, HAND1, RSPO1, KIF3C, CXCL9, CETN3, MME, PPP2CB, NGLY1, PTTG1, HACL1, IFT172, NRN1, FKBPL, EXOC6, PPP6C, FLT4, RCC1, ANGPT1, RHOJ, GINS1, ORMDL1, RND2, ALDH1A1, HESX1,
ADAMTSL3, TNFRSF10A, EHBP1, FBLN1, PDGFC, RPS11, VIP, PITX1, CETN1, GMPR2, LGSN, B9D1, PLA2G6, MYLK3, SMO, PDE6H, F5, SYNRG, MEF2C, KEL, PPP1CB, HTT, MLXIPL, BACE1, CHAT,
PPP3CC, OTX1, POSTN, THEMIS, SERPINA4, RAX, COLEC11, PDP1, ABCG1, DNM2, CDKN1A, TGFBR2, CDH5, POMC, CDKN2A, C1QBP, PPP3CB, VCP, WNT3A, KRT33A, ANKRD42, FOXQ1, MMD, TNFRSF1A, RAB23,
FGF22, GALM, LAMC1, SLC6A9, PPP1CC, VSNL1, OMD, C5AR2, TNFAIP6, CDK5, GTF3A, ADM2, PANX1, GJB2, SLC25A16, TPSAB1, GRIA4, NEUROD1, FLNA, TAC1, PPP3CA, ATXN10, GNG11, PDGFB, KRT4,
OPN5, ACP3, OSBP2, BCO1, ABCA13, ADGRL2, LDB1, NCOA2, LGALS4, NID1, RXRA, CPA2, IDH3B, FOLH1, C1S, CTNNBL1, TFAM, GSR, PLA2G12B, IRF6, BTBD3, SQSTM1, ECE2, TARM1, TPM3,
DDX47, IL18, RAB39B, GRIN2B, TRIM3, STIP1, SEC14L1, RGS9, BCAP29, RDH10, EFNA5, TANK, ESRRB, TMEM114, MAST2, HLA-C, MT-ATP8, AQP7, OPA3, AQP5, SZRD1, C7, RPN2, PHGDH, RAB22A,
AQP3, GDF11, ATP10A, MTHFD1, MS4A3, POMT2, HPN, FHOD1, AADAT, NLRP1, GAP43, RPTOR, KYAT1, POMT1, NTM, ADCY10, GIN1, CLPTM1, NLRP4, LAMB4, AKR7A3, PSD3, RNF34, PDE5A, GHRL,
ACKR5, KCTD5, GHSR, RNASE2, NDC1, GGT2P, FKRP, RAB12, ARHGAP21, SENP1, SLC18A3, TAF8, DTNA, HS3ST1, CDC42BPB, CLCA4, LRP2, BAK1, IGHA2, GNS, MXD3, SPTBN1, CLCA2, PEX5, FKTN,
SEC14L2, CAPZA1, SLC2A14, SYCN, PON2, EP400, SARM1, COL15A1, LPAR1, HPGDS, FKBP4, ALPI, OLFM4, PAK5, EPHX1, TP53INP1, GLCCI1, KLK15, CHSY1, ZCWPW1, ID1, PSMD1, CLCA1, APOBEC3A, IL15RA,
CEP43, MFN1, RBM39, C1QB, CAPZB, ADORA1, DSCR8, ATP6V1B2, BDH2, ATP1B2, HSPA9, SDC3, TRPM1, CREM, SCARB2, GDF6, SCN4B, ITPR3, IBTK, CHRDL1, SYN3, BCL2L13, CDK14, RGS11, FKBP5,
ITIH2, SLC2A3, SLC12A2, SMTNL1, FILIP1L, ZBTB17, SLC22A9, CLIC6, ID3, ADIPOR1, TMEM45A, SUCNR1, ADGRL1, RGCC, VRK2, ADCY8, GABBR2, SOAT1, IGF2-AS, CRABP2, PTGER2, MAS1, CFD, ADGRG2, TNFRSF19,
MATK, RSAD2, UBE2E2, RORA, EPHB3, MTHFD2, PJVK, SLC67A1, SMOC2, NRP2, THEM4, DHRS9, ROCK2, PTGER4, COTL1, CD200, H6PD, HSD11B2, OMG, GGT1, CLDN3, SLC25A6, CR1, PDSS1, LHCGR,
VDAC3, ECE1, MT1M, TNXB, VEGFD, CDH4, LCN1, GCLM, TNXA, BMP5, HSP90AB1, AGER, KLHL2, RPS3, RBMS2, CCL11, KIN, UBE2B, CKAP4, DSC2, TARDBP, OPCML, MGAT4C, PHKA2, ADORA2B,
TXNRD2, WIPF2, SON, PDHA1, GRIN2D, ADIPOR2, CD36, MAP4K1, PIDD1, TOMM20, TFR2, GSTM5, IDH2, GABPB1, PIGF, RPS6KA6, WARS1, ZFX, SPRED1, TLR2, QSOX1, CLIC4, SLC22A7, IDH1, SLC16A3,
JCHAIN, BCAN, UFD1, RHOA, MATN2, LPCAT2, MUTYH, ATP2B4, CELA1, IL17A, DAG1, CASP4, PRLH, IGHG1, OLFML3, SERPINA3, SLC24A5, RTN4R, BEND3, CKM, SLC17A6, BBC3, NKX6-2, CELA3B, MYL9,
GMDS, SPON2, PPP1R10, PRKAA1, AKAP13, SCNN1B, PRKCQ, FBXO11, TIMP4, POR, RIMS2, ATP1B1, TRPM5, SCAI, RAB38, NCK1, GLRA2, DEFB4A, TFEB, SLC25A18, GDI2, AP2M1, TJP2, DUSP26, SMPD2,
GNAS, WASL, CNNM2, NRG2, GIPC1, RAB5A, XG, WIF1, BTNL2, SMAD7, DCXR, MKI67, SOX8, ASNS, DDB1, CNTN4, LINC00207, IGFBP2, SPSB1, CBR1, FLNB, MLPH, PDLIM1, FZD1, DLL1,
VAV1, SCNN1A, COL4A5, GATA4, MTRR, GNB1, CABP4, C1orf174, ATP1A3, LARGE1, EPHB2, VAMP8, NAA50, SCNN1G, SAA1, FES, HAPLN1, MBP, FNDC3A, PNPLA6, GPT2, IL31RA, MYO5B, BAG6, ARSB,
RAB3D, ANO1, TAF1, ZNF629, ZNF569, ZNF763, ZNF501, ADRA1D, IGF1R, NID2, BMP3, CYP4B1, S100G, IGHA1, GNAI3, SLC6A7, ENTPD2, ZNF44, FSTL3, CLIP1, PDE4B, OCA2, CISH, PYGM, IL20RA,
CACNA1B, ZBTB16, KRT12, TMC8, FUT7, OR10K1, BCL6B, FZD2, MARK3, MFN2, PTPRB, PRNT, VDAC1, GPR17, ICA1, WWTR1, GRIP1, EEF2, MYRF, DDR1, CITED2, XRCC1, PLCB1, VSIG4, SNAP25,
CEL, BACE2, CLDN5, GDF5, IGLV2-14, GABRB2, RAP1B, PLEC, TGOLN2, IGFALS, SUCLA2, HMGB1, ELF5, TAGLN, ADAMTS7, FRK, CAND2, SNAP91, MANF, MBD2, ERCC5, SLC7A4, UBE2A, DNPH1, RAP1GAP,
APEH, SDC2, ASL, PHF12, DUSP3, CYP26A1, ATP5PD, EGFLAM, CREBBP, NLRP12, ATP11A, PLOD1, VPS54, OTOF, DDX19B, TMEM11, SEMA4C, HERC3, SKAP2, COQ6, MYL4, PIM1, PELI1, RPL30, GZMM,
PABPC1, TOMM40, CDK16, USP11, GNGT1, APOA4, COL4A3, KCNN4, CHST7, UXT, PDIA2, MVK, ATRX, SLC1A4, MYO9A, SERPINB3, SYT1, PLBD2, PARD6A, ZNF41, URI1, GRPR, PEX7, RPS12, LCT,
RAP1A, SSTR2, CKAP5, EDEM1, NME8, HLA-DMA, OPN3, NEK2, SP6, CCL24, ASPM, NDUFB11, SIGLEC10, GJB5, RPS9, SLC8A1, PRDM16, HADH, COX5A, PTGS1, MTF1, PSMA7, SCRN1, GNB3, CBARP,
PPFIA3, PMM1, ABCA3, CDK11A, GRM2, DGKE, CD99, EPAS1, ESCO1, PPM1B, CC2D1A, RNGTT, RBMS1, ZBTB38, GLYR1, DCTN2, RHBDL1, PANX3, SPAG5, PRICKLE2, ABCG8, DLGAP1, DNAI2, RPAP3, EIF4G2,
POLR2G, PNP, L1CAM, GPR183, NRDC, AQP9, CCR4, CBFB, ITGA8, NHS, OSCAR, NMNAT3, GLIS1, ZNF644, FCER1A, TGFBI, SLC13A3, ARAP2, TFG, SLC4A11, SRSF1, LOXL3, DNM3, CSF2RA, MMP13,
EMILIN2, PID1, SLC4A3, ALDH18A1, PDIA4, GNAZ, IL2, DHX9, SP4, SAE1, YIPF4, KCNJ16, ENAM, GRM1, TRIM63, FTO, GPHA2, CHAC1, EPHA4, MYL12A, PRKACB, SYNJ1, TMOD1, NEFM, CRYM,
DGKZ, GNAQ, RNF8, GPR162, TDRD1, SOX10, CD6, NOL3, MMP11, ARSI, EPHA7, EGR2, SFN, SMAD3, IFNA2, BANF1, VPS13B, PAH, RGPD3, MESD, MMP10, HBD, RRM2, GALK1, APOD,
ZBTB14, DYNLT1, STT3A, MYOM1, TYMP, IPO5, KCNAB2, DCTN1, HSPA6, APOH, ZEB2, SOS1, SNCA, STATH, SLC30A5, GALNS, ARSA, UBR1, RDX, ABCA7, PLEKHN1, SALL4, SMTN, PTPRM, MAPK14,
TRPV4, INPP5B, ACTN4, ANGPTL6, AMELY, NEO1, TBX20, ZBTB20, CALD1, BMP1, ADAMTS17, SFRP2, ATXN2, COX10, DLX5, MIP, PHLPP2, DPP6, SNPH, SAMHD1, HAND2, AMH, HECA, ATP7A, CRYBA2,
FIG4, ST6GALNAC1, NKX2-1, LAX1, MSX2, LOXL4, CA10, DACT1, NDUFA5, CASP14, RPE, SRD5A3, HCN1, SBF1, H4C3, H4C2, H4C1, H4C6, H4C5, H4C4, H4C12, H4C11, H4C9, H4C8, H4C15,
H4C14, KCNK6, DDAH1, NBPF8, H4C13, H4C16, PLEK, AMELX, USB1, LMLN, ANK2, PPFIA1, GRIN2A, HACE1, CXCL6, MASP2, MSMO1, CHEK2, MAP4K4, ISL1, CTNND1, KLK1, FDXR, PDSS2, BSX,
PEX6, THBD, RICTOR, PON3, ZNHIT2, FGF4, CLCF1, SCPEP1, REL, COQ2, SLC39A8, ASPA, SCG2, FLVCR2, COPB2, ESM1, OGG1, GAN, LGALS8, UNG, COQ9, BMPR2, RBPMS, ELOVL2, FZD7,
INPP5A, ZNF436, TP53BP2

Set: retinal degeneration
